# lobula plate intrinsic neuron LPi3-4

Organism: Drosophila melanogaster
Source: Alliance of Genome Resources curated wild-type expression

Lobula plate intrinsic neuron with its soma in the cell body rind of the medulla (Mauss et al., 2015; Shinomiya et al., 2019). The primary neurite traverses the medulla, from distal to proximal and crosses the second optic chiasm, to terminate in the lobula plate (Mauss et al., 2015; Shinomiya et al., 2019). It has presynaptic terminals in layer 4 and postsynaptic ones in layer 3 (Mauss et al., 2015; Shinomiya et al., 2019). It receives most of its input from T4c and T5c neurons (Shinomiya et al., 2022). It is a glutamatergic neuron (Mauss et al., 2015). There are around 55-60 of these cells on each side (Nern et al., 2025).

Genes expressed here (1):
- DIP-delta (Dpr-interacting protein delta): (adult stage, in situ reporter) PMID:30467080

Identifier: FBbt:00111289
Synonyms: CB3857; LPi09; LPi3-4; LPi34
Parent terms: is a adult optic lobe neuron; is a lobula plate intrinsic neuron; is a adult glutamatergic neuron
